Compound: eicosapentaenoic acid
Species: Homo sapiens
Database: DrugCentral

Targets (7):
- CYP19A1 (cytochrome P450 family 19 subfamily A member 1): pIC50 4.27; enzyme
- OXER1 (oxoeicosanoid receptor 1): pIC50 5.7; gpcr
- PPARG (peroxisome proliferator activated receptor gamma): pKd 5.7; nuclear hormone receptor
- RXRA (retinoid X receptor alpha): pKi 5.12; nuclear hormone receptor
- F3 (coagulation factor III, tissue factor): pIC50 4.11; membrane receptor
- PPARA (peroxisome proliferator activated receptor alpha): pIC50 5.96; nuclear hormone receptor
- PPARD (peroxisome proliferator activated receptor delta): pIC50 5.4; nuclear hormone receptor
